Organism: Danio rerio
Source: ZFIN single-gene phenotypes, by affected structure or process
Aspect: biological process

Genes whose perturbation gives this phenotype (1):
- pbx4 (pre-B-cell leukemia transcription factor 4): (decreased occurrence) pbx4<b557/b557>; s958Tg; sd12Tg ZDB-PUB-160116-5

Phenotype: proepicardium development
The progression of the proepicardium from its formation to the mature structure. The proepicardium is an outpouching of the septum transversum.
Identifier: GO:0003342
Parent terms: is a mesenchyme development; part of septum transversum development
